ZNF34 (zinc finger protein 34)
Homo sapiens, ChEA3 tissue library, urinary

Content: genes co-expressed with the factor in samples of this tissue

Co-expressed genes (300):
RP5-874C20.8 FBXO16 PMF1-BGLAP AP000351.1 TEX28P1 TEX28P2 AC005042.1 AC006499.9 AC008622.1 AC008641.1 AC010518.3 AC011380.1 AC012363.1 AC015818.6 AC016734.1 AC018902.1 AC022210.1 AC026449.1 AC055866.1 AC069499.1 AC073130.2 AC087499.8 AC096649.1 AC104581.1 AC105009.1
AC126407.1 AL135842.1 AL138751.1 AL158839.1 AL162426.1 AL356135.1 AP001888.1 CH17-184J24.2 CH17-184J24.3 CH17-184J24.4 CH17-220P3.1 CH17-220P3.2 CH17-220P3.3 CR759815.1 CR847794.1 CT476828.1 CT476828.10 CT476828.12 CT476828.13 CT476828.14 CT476828.16 CT476828.17 CT476828.18 CT476828.19 CT476828.2
CT476828.23 CT476828.24 CT476828.25 CT476828.3 CT476828.4 CT476828.6 CT476828.9 CTD-3216D2.4 DASS-397D15.4 GU182339.6 GU182354.3 GU182358.3 IGHD1-1 IGHD1-14 IGHD1-20 IGHD1-26 IGHD1-7 IGHD1OR15-1A IGHD1OR15-1B IGHD2-21 IGHD2-8 IGHD4-11 IGHD4-17 IGHD4-23 IGHD4-4
IGHD4OR15-4A IGHD4OR15-4B IGHD5-12 IGHD5-18 IGHD5-24 IGHD5-5 IGHD5OR15-5A IGHD5OR15-5B IGHD6-13 IGHD6-19 IGHD6-25 IGHD6-6 IGHD7-27 IGHV1OR16-2 IGHVIII-22-2 NMTRS-TGA3-1 OFD1P13Y RP1-66C13.2 RP11-144A16.5 RP11-145M9.2 RP11-157B13.10 RP11-23E10.5 RP11-324E6.8 RP11-32B5.4 RP11-432M8.4
RP11-467N20.8 RP11-483E23.12 RP11-536P16.11 RP11-733D4.2 RP6-166C19.17 RP6-166C19.18 RP6-166C19.20 RP6-166C19.23 SPDYE13 TRBD1 TRDD1 TRDD2 TRDD3 TSPY16P USP9YP24 WI2-1043J20.1 XXBAC-BCX105G6.11 RP11-586K12.7 MTND1P12 RP11-450H5.3 ELOCP12 ELOCP6 GU182353.5 RP11-552E4.4 RP11-1437A8.7
RP11-23E10.7 CDY8P IGHVIII-5-1 RP11-932O9.3 RP11-100N3.2 RAB9AP2 RAB9AP5 AF196972.10 RP11-1437A8.2 RP11-366N18.5 RP11-395E19.5 IGHVII-65-1 RP1-91N13.1 ELOCP10 ELOCP34 LINC03052 ARL2BPP10 USP9YP12 GU182354.5 USP9YP11 IGHVII-62-1 REXO1L10P RPS29P28 RP11-390C19.1 USP9YP27
CH17-223I5.10 GU182339.12 GU182347.12 AC007322.5 RP11-790L1.3 RP11-17E15.1 TRDJ1 USP9YP18 RP1-197O17.3 RP11-726G23.6 RP11-147B8.3 MTND4LP25 GXYLT1P1 RP11-248E9.4 MTCYBP6 RP11-626K17.2 ELOCP35 MTND1P1 RP11-564H18.1 RP11-716D19.1 AC010086.5 PNPLA4P1 RP11-529A4.15 RP13-34L8.8 CH17-223I5.7
RP13-77O11.12 RP11-441G8.1 RP11-630H24.3 RP11-552J9.14 HPRT1P3 RP11-241N4.2 AC010154.2 AC008834.2 RP11-507A3.1 IGHVIII-25-1 ZHX1-C8orf76 RP11-373F14.1 CTD-2054H24.1 DUXAP11 CTD-2533K21.2 IGKV3D-34 RP1-85D24.4 RP11-552J9.13 KB-1410C5.4 IGHVIII-5-2 RP11-107P7.2 RP11-485B17.3 DEFA7P IGKV2D-19 AC017019.1
RP11-56L13.6 AC063956.1 AC063956.2 CH17-184J24.5 IGKV3-25 RP11-281H11.2 CDY12P CDY13P ELOCP11 ELOCP16 HSFY7P HSFY8P RP5-1114G22.1 RP11-380I20.2 RP11-726G23.8 AC092628.3 RNF25 RP11-474O21.2 MED13P1 IGHD3-9 CTD-2230M5.1 RP11-536P16.8 USP9YP16 RP11-153F5.2 AC006328.9
USP9YP23 RPS28P1 USP9YP30 RP11-289I10.3 ELOCP13 USP9YP33 MTND4LP19 CTD-2331H12.9 RP6-166C19.12 RP6-166C19.13 RP6-166C19.15 RP6-166C19.19 RP6-166C19.21 REXO1L9P CTC-550B14.10 LCE3B RP11-27G13.5 RP11-313I2.8 RBMY2UP RP11-321E2.11 RP11-586K12.5 RP11-683L23.6 RAB9AP4 RP11-44I10.5 RP11-356K22.1
RP11-856M7.7 RP11-677O4.5 CHURC1-FNTB GU182343.1 RP11-19P22.3 BTG4P1 RP11-576N17.6 NDUFV2 AC004866.1 AC133104.2 KRTAP9-11P RP11-573C10.1 RP11-175M2.1 MTND3P3 IGHD2-15 RP11-421B23.2 RP11-424E7.5 PHKG1P4 RP11-19P22.2 RP3-380C13.2 OR10AK1P CT47A6 IGHD3-16 RP11-144A16.4 SNX3P1Y
RP13-324D24.1 ODAD4 AURKC HLA-N ELOCP5 SSX14P RP11-529A4.10 USP9YP36 AC006335.10 RP11-196I18.2 RHOXF1 RP11-105L10.1 IGHD2OR15-2A IGHD2OR15-2B RP4-734P14.4 RP11-31A23.1 RP1-73A14.2 RBMY1KP RP5-1014O16.1 OR5BM1P RP11-483E23.5 MTCO1P56 AC006390.4 MTND3P24 RP11-108O10.8
